microRNA set: LINC00229
Species: Homo sapiens
Database: miEAA, NPInter mature

microRNAs (5):
hsa-miR-129-5p, hsa-miR-129-2-3p, hsa-miR-490-3p, hsa-miR-370-3p, hsa-miR-6893-3p
